amyloid-beta binding
Sus scrofa, Gene Ontology annotations

Binding to an amyloid-beta peptide/protein.

Identifier: GO:0001540
Synonyms: beta-amyloid binding
Parent terms: is a peptide binding
Aspect: molecular function
Evidence codes: IBA biological aspect of ancestor; IDA direct assay; IEA electronic annotation; ISS sequence or structural similarity

Genes annotated directly (6):
- APBB2 (amyloid beta precursor protein binding family B member 2): enables, IEA; IBA
- APOE (apolipoprotein E): enables, IEA; ISS
- MSR1 (macrophage scavenger receptor 1): enables, IBA; IEA
- TGFB2 (transforming growth factor beta 2): enables, ISS
- ITM2B (integral membrane protein 2B): enables, IBA; IEA
- APBB3 (amyloid beta precursor protein binding family B member 3): enables, IEA; IBA

Genes annotated directly: enables, IEA (22):
CLU CD74 ITGA2 BACE1 PFDN2 CALCR AGER PFDN1 EPHB2 SCARB1 GSAP LDLRAP1 ADRB2 PCSK1N GPRASP2 APBB1 LDLRAD3 ME3 TLR2 TREM2 PRNP DLGAP3

Genes annotated directly: enables, IBA (6):
APBA1, APBA2, APBA3, ITGB2, ITM2A, ITM2C

Shown not to apply (1):
- LRP2 (LDL receptor related protein 2): enables, IDA PMID:9228033
